Organism: Mus musculus
Source: miEAA, GO Annotations indirect mature

microRNAs (3):
- mmu-miR-15a-5p
- mmu-miR-24-3p
- mmu-let-7b-5p

microRNA set: glycoprotein Ib-IX-V complex (GO:1990779)
